Organism: Homo sapiens
Source: ChEA3 tissue library, skin
Content: genes co-expressed with the factor in samples of this tissue

Co-expressed genes (300):
ABLIM1, DOCK9, MFSD6, MPP7, SH3RF2, TET3, CLIP1, NIPAL1, ELOVL7, PERP, MAL2, MAST4, DSC3, KLF5, TPRG1, PRRG4, EXPH5, NCCRP1, AFF1, FAM135A, PLEKHA1, BPIFC, ARAP2, TJP1, RORA,
CCSER2, GRHL2, CCDC6, DSG1, ITM2B, PDZD2, SDR42E1, NECTIN4, RAB10, TET2, GAREM1, PIK3C2B, MUC15, TTC22, TIAM1, SLAIN2, JMY, KLF8, FHIP1A, AFTPH, LGALSL, PPM1L, HIPK3, NEBL, EXOC6B,
SLC28A3, TTC39B, RELCH, BCL11B, LRATD1, GSDMA, LRRC8B, RNF144B, SH3D19, FOSL2, ETV3, HOMER2, GAN, DLG2, PTGER3, SPOPL, AQP3, KIAA1671, POF1B, NMNAT3, MRTFB, GCSAM, PCF11, SACK1B, DLX5,
KLK1, TP63, KDM7A, KMT2E, RMND5A, DAAM1, EMB, MPZL3, EGR3, GAB1, GATA3, AADACL2, P2RY1, DDI2, HLF, FGFR2, UNC93A, PTPN3, ATP6V1C2, SACK1C, GRIP1, PLA2G4D, PPP1R14C, TANC1, MXD1,
BCL6, MCUR1, HIPK1, EMP2, HOOK1, ESYT3, CLEC2A, ZNF750, NCOA3, DSC1, SERPINB13, BCL11A, GNAI1, ARL5A, GPBP1L1, MAP3K1, ZBTB7C, FOXN3, ABCA12, PARD6G, TC2N, CERS3, MAFB, IL20RA, MYO6,
VPS36, CLINT1, EPPK1, ENDOU, FBXO45, MAF, CTNNBIP1, HAL, MED13, HECA, NFIB, STK24, EFCAB14, GRHL1, PPP1R13B, XG, ZNRF2, RAB6A, CPEB2, STRN, FBXW7, PLEKHF2, ERN1, TUFT1, HOOK3,
PROM2, RAB3D, GLTP, SLC15A1, CSTA, GUCY2C, OTUD7A, AC025335.1, NAB1, ANKRD22, MBOAT2, ATAD2B, PELI1, CLDN1, ARHGEF35, ELMOD1, CPEB3, PDCD4, SOX7, LRRC1, NCOA2, TNFRSF19, CDC50B, ARHGAP32, ELOVL4,
SLC16A10, CLCN3, HOPX, GCH1, P2RY14, DAPL1, FEM1B, RNF149, DSP, UBN2, ESRP1, KIF21A, SIAH1, WFDC5, NIPAL2, SLMAP, CMIP, SCEL, CHP2, SH3BP2, TMEM154, MAP3K2, EGLN3, ZBTB43, CPEB4,
CD1A, UBE4B, ATXN7, DENND2C, CLPX, MAP4K5, ALDH2, HYCC2, YTHDC1, IPMK, RAB11FIP1, CLCA2, LPAR5, YBX3, TMOD3, SPTLC3, CTNND1, XCR1, ITPRID2, AUTS2, CUL3, PNRC1, PTPN12, YPEL2, ATP11B,
KRT77, PLEKHG1, YTHDC2, ABI1, CNOT6L, SDR16C5, FOXQ1, IDE, KLF11, ZC3H6, BMP7, VAV3, CLEC5A, CD9, IQANK1, PALMD, FOXO1, SLC39A2, PER3, PPP4R3A, COBLL1, BRWD3, NDFIP2, IL33, C21orf91,
OTUD1, PRDM2, NFIA, PTBP3, SLC22A3, SLC49A4, KIF13A, XK, CD2AP, TMEM65, IL22RA1, DEFB1, SH3BGRL2, ZC3H11A, TRIM33, ID4, ZNF273, RAB27B, RAPGEF4, SPAG1, RAB14, OCLN, PUM2, ATP7A, PLXDC2,
FCER1A, LONRF1, ANO1, SPRY1, SMARCA2, YOD1, CYP26B1, BARX2, TULP4, RAB11A, GATM, CAST, GPR157, KPLCE, IL36B, CASP14, CD1E, RETREG1, SLC5A1, ZFP36L1, REL, RDH12, C3orf52, ALOX12B, PCMTD1

Transcription factor: KLF3 (KLF transcription factor 3)
